# regulation of nucleus size

Organism: Mus musculus
Source: Gene Ontology annotations
Aspect: biological process
Evidence codes: IEA electronic annotation; ISO sequence orthology; ISS sequence or structural similarity

Any process that modulates the size of the nucleus.

Genes annotated directly (1):
- Hp1bp3 (heterochromatin protein 1, binding protein 3): involved in, ISS; IEA; ISO

Identifier: GO:0097298
Synonyms: regulation of nuclear size; regulation of nuclear volume
Parent terms: is a regulation of cellular component size
